# CCL5

Organism: Homo sapiens
Source: Harmonizome dataset Pathway Commons Protein-Protein Interactions
Set type: interacting protein
Association: protein-protein associations from low-throughput or high-throughput protein-protein interaction data
Measurement: association by data aggregation

chemokine (C-C motif) ligand 5. This gene is one of several chemokine genes clustered on the q-arm of chromosome 17. Chemokines form a superfamily of secreted proteins involved in immunoregulatory and inflammatory processes. The superfamily is divided into four subfamilies based on the arrangement of the N-terminal cysteine residues of the mature peptide. This chemokine, a member of the CC subfamily, functions as a chemoattractant for blood monocytes, memory T helper cells and eosinophils. It causes the release of histamine from basophils and activates eosinophils. This cytokine is one of the major HIV-suppressive factors produced by CD8+ cells. It functions as one of the natural ligands for the chemokine receptor chemokine (C-C motif) receptor 5 (CCR5), and it suppresses in vitro replication of the R5 strains of HIV-1, which use CCR5 as a coreceptor. Alternative splicing results in multiple transcript variants that encode different isoforms. [provided by RefSeq, Jul 2013] (NCBI Entrez Gene Database, 6352)

Genes (20):
- CCR1 (C-C motif chemokine receptor 1)
- CCR3 (C-C motif chemokine receptor 3)
- CCR4 (C-C motif chemokine receptor 4)
- CCR5 (C-C motif chemokine receptor 5)
- CXCR3 (C-X-C motif chemokine receptor 3)
- CXCR5 (C-X-C motif chemokine receptor 5)
- DPP4 (dipeptidyl peptidase 4)
- EDC4 (enhancer of mRNA decapping 4)
- GRB2 (growth factor receptor bound protein 2)
- GRK6 (G protein-coupled receptor kinase 6)
- IGFBP7 (insulin like growth factor binding protein 7)
- PF4 (platelet factor 4)
- PIGR (polymeric immunoglobulin receptor)
- RANGAP1 (Ran GTPase activating protein 1)
- RELA (RELA proto-oncogene, NF-kB subunit)
- SDC1 (syndecan 1)
- SDC4 (syndecan 4)
- SLC2A5 (solute carrier family 2 member 5)
- TRIP6 (thyroid hormone receptor interactor 6)
- VCAN (versican)

Link: http://www.ncbi.nlm.nih.gov/gene/6352
